Organism: Macaca mulatta
Source: Gene Ontology annotations
Aspect: biological process
Evidence codes: IEA electronic annotation; ISS sequence or structural similarity

Genes annotated directly (2):
- MT1E (metallothionein 1E): involved in, ISS
- MT1G: involved in, ISS

Genes annotated directly: involved in, IEA (6):
PTK6, ING4, CDKN1B, STK3, ING5, CDKN1A

Further genes annotated to more specific terms (101):
RBBP7, RBP4, PPP1R9B, SFRP1, FRZB, OSGIN2, STK11, SLIT3, DUSP10, MSX1, TBX5, BRCA1, MSTN, ABHD17A, GJA1, PTPRJ, EPHA7, LATS2, CDHR2, ACVR1B, ULK1, SMARCA2, WT1, MINAR1, ADAM15,
OSGIN1, RTN4R, GNG4, CGRRF1, ACVRL1, INHBA, DCSTAMP, MYOZ1, DCUN1D3, PSRC1, SLC6A4, CGREF1, CDKN2C, IP6K2, RERG, SFRP2, HYAL1, FBP1, LOC720054, DIP2B, BMP10, SMARCA4, MT3, WWC2, PPT1,
GDF2, BST2, NOG, SMAD4, DDX3X, HRG, DCBLD2, DACT3, CCN3, TSPYL2, SOX17, ULK2, MYL2, SESN2, TCHP, WWC1, CDKN2AIP, HNF4A, BCL6, TGFB2, TGFB1, SESN1, NAIF1, CCDC85B, PHB1,
NME6, SEMA3G, CDKN2D, RACK1, OSTN, SLIT2, DNAJB2, ST7L, TP53, CRLF3, PTPRS, SH3BP4, RB1, RTN4, HYAL2, GDF15, CYP27B1, WWC3, PML, CCAR2, ENPP1, SMAD3, BMPR2, SPHK2, FHL1,
MAP2

GO term: negative regulation of growth
Any process that stops, prevents or reduces the rate or extent of growth, the increase in size or mass of all or part of an organism.
Identifier: GO:0045926
Synonyms: down regulation of growth; down-regulation of growth; downregulation of growth
Parent terms: is a regulation of growth; is a negative regulation of biological process
Regulates: negatively regulates growth
Child terms with annotated genes: negative regulation of cell growth (92); negative regulation of developmental growth (25)
